# PMC3229113-gmb-34-1-587-suppl1.pdf-3-SgK085 MYLK4

Organism: Homo sapiens
Source: Enrichr library Rummagene kinases
Set type: gene sets mined from supplementary tables of open-access papers
Resource: https://rummagene.com/

Genes (32):
- CDK10 (cyclin dependent kinase 10)
- CDK2 (cyclin dependent kinase 2)
- CDK3 (cyclin dependent kinase 3)
- CDK4 (cyclin dependent kinase 4)
- CDK5 (cyclin dependent kinase 5)
- CDK6 (cyclin dependent kinase 6)
- CDK7 (cyclin dependent kinase 7)
- CDK8 (cyclin dependent kinase 8)
- CDK9 (cyclin dependent kinase 9)
- CHEK2 (checkpoint kinase 2)
- CSNK1A1 (casein kinase 1 alpha 1)
- CSNK1G2 (casein kinase 1 gamma 2)
- MYLK (myosin light chain kinase)
- MYLK2 (myosin light chain kinase 2)
- PIM1 (Pim-1 proto-oncogene, serine/threonine kinase)
- PIM2 (Pim-2 proto-oncogene, serine/threonine kinase)
- PKD1 (polycystin 1, transient receptor potential channel interacting)
- PKD2 (polycystin 2, transient receptor potential cation channel)
- PSKH1 (protein serine kinase H1)
- SPEG (striated muscle enriched protein kinase)
- TSSK1A (testis specific serine kinase 1A (pseudogene))
- TSSK1B (testis specific serine kinase 1B)
- TSSK2 (testis specific serine kinase 2)
- TSSK3 (testis specific serine kinase 3)
- TSSK4 (testis specific serine kinase 4)
- TSSK6 (testis specific serine kinase 6)
- TTBK1 (tau tubulin kinase 1)
- TTBK2 (tau tubulin kinase 2)
- TTN (titin)
- VRK1 (VRK serine/threonine kinase 1)
- VRK2 (VRK serine/threonine kinase 2)
- VRK3 (VRK serine/threonine kinase 3)

Study: PMC3229113
